Organism: Mus musculus
Source: Alliance of Genome Resources disease annotations
Evidence codes: IEA electronic annotation; TAS traceable author statement

Associated genes (1):
- Ldb3 (LIM domain binding 3): implicated, TAS (Ldb3<tm4Chen>) PMID:19028670 | implicated via orthology, IEA based on LDB3 (Hsa)

Disease: dilated cardiomyopathy 1C
A dilated cardiomyopathy that has material basis in mutation in the LDB3 gene on chromosome 10q23.2.
Identifier: DOID:0110423
Synonyms: CMD1C; CMDC1; dilated cardiomyopathy 1C with or without left ventricular noncompaction
Parent terms: is a autosomal dominant disease; is a dilated cardiomyopathy
